# regulation of response to reactive oxygen species

Organism: Sus scrofa
Source: Gene Ontology annotations
Aspect: biological process
Evidence codes: IEA electronic annotation

Any process that modulates the frequency, rate or extent of response to reactive oxygen species.

Genes annotated directly (3):
- SESN1 (sestrin 1): involved in, IEA
- SESN2 (sestrin 2): involved in, IEA
- SESN3 (sestrin 3): involved in, IEA

Further genes annotated to more specific terms (3):
- DHFR (dihydrofolate reductase)
- GCH1 (GTP cyclohydrolase 1)
- NFE2L2 (NFE2 like bZIP transcription factor 2)

Identifier: GO:1901031
Synonyms: regulation of response to active oxygen species; regulation of response to AOS; regulation of response to reactive oxidative species; regulation of response to reactive oxygen intermediate; regulation of response to ROI; regulation of response to ROS
Parent terms: is a regulation of response to oxidative stress
Regulates: regulates response to reactive oxygen species
Child terms with annotated genes: regulation of removal of superoxide radicals (3)
